# establishment or maintenance of actin cytoskeleton polarity

Organism: Candidozyma auris
Source: Gene Ontology annotations
Aspect: biological process
Evidence codes: IEA electronic annotation

Any cellular process that results in the specification, formation or maintenance of polarized actin-based cytoskeletal structures.

Genes annotated directly (2):
- B9J08_002611: acts upstream of or within, IEA
- B9J08_004902: acts upstream of or within, IEA

Identifier: GO:0030950
Parent terms: is a actin cytoskeleton organization; is a establishment or maintenance of cytoskeleton polarity
